Organism: Mus musculus
Source: miEAA, GO Annotations indirect mature

microRNAs (15):
- mmu-miR-664-3p
- mmu-miR-329-3p
- mmu-miR-297c-5p
- mmu-miR-324-3p
- mmu-miR-297b-5p
- mmu-miR-136-5p
- mmu-miR-15a-5p
- mmu-miR-466i-3p
- mmu-miR-466o-3p
- mmu-miR-466f-3p
- mmu-miR-703
- mmu-miR-568
- mmu-miR-466m-3p
- mmu-miR-297a-5p
- mmu-miR-362-3p

microRNA set: chloride:monoatomic cation symporter activity (GO:0015377)
